# MP_ABNORMAL_GUSTATORY_SYSTEM_PHYSIOLOGY

Organism: Mus musculus
Source: MSigDB 2026.2.Mm, Mammalian Phenotype Ontology

any functional anomaly in the perception of taste

Members (22):
- Trpm5 (transient receptor potential cation channel, subfamily M, member 5)
- Trpv1 (transient receptor potential cation channel, subfamily V, member 1)
- Ffar1 (free fatty acid receptor 1)
- Tmc4 (transmembrane channel-like gene family 4)
- Ffar4 (free fatty acid receptor 4)
- Tas2r105 (taste receptor, type 2, member 105)
- Rgs21 (regulator of G-protein signalling 21)
- Tas1r3 (taste receptor, type 1, member 3)
- Entpd2 (ectonucleoside triphosphate diphosphohydrolase 2)
- Calhm1 (calcium homeostasis modulator 1)
- Calhm3 (calcium homeostasis modulator 3)
- Trpa1 (transient receptor potential cation channel, subfamily A, member 1)
- Tas1r1 (taste receptor, type 1, member 1)
- Plcb2 (phospholipase C, beta 2)
- Pkd2l1 (polycystic kidney disease 2-like 1)
- Tas1r2 (taste receptor, type 1, member 2)
- Pou2f3 (POU domain, class 2, transcription factor 3)
- Gnat3 (G protein subunit alpha transducin 3)
- Scn7a (sodium channel, voltage-gated, type VII, alpha)
- Itpr3 (inositol 1,4,5-triphosphate receptor 3)
- Cnr1 (cannabinoid receptor 1)
- Slc6a1 (solute carrier family 6 (neurotransmitter transporter, GABA), member 1)

Exact source: MP:0001985
